glyceraldehyde-3-phosphate biosynthetic process (GO:0046166)
Danio rerio, FishEnrichr library GO Biological Process GeneRIF Predicted zscore

Set type: genes predicted for the term from their co-expression with genes already linked to it

Genes (85):
zdhhc16a, rnf213a, myo1cb, nppa, rnf207b, hsd17b4, mavs, abrab, dtnba, rtn4a, slc16a7, cd2ap, ar, il6st, tgfb3, popdc2, trim63a, inppl1a, tfap2c, actn2b, pdlim5a, park7, csrp1a, gas6, ldb3a,
dio1, mical2a, hspb11, mustn1b, hspb7, mef2ca, mcamb, igfbp1a, optn, mmp14b, tnnt2a, mbtps1, kcnh6a, dusp6, mmp11b, gna12a, sting1, pals1a, rpl5a, cdo1, itgb1a, lrrc39, sod1, cav1, irf7,
slc26a2, macf1a, mybpc1, bmp10, rock2a, nppb, zbtb4, pgk1, f10, mul2, ctsk, piezo1, rgs2, tpm4a, erbb3a, msrb3, iars1, gpx4a, myo18aa, etv7, rbp4, popdc1, aqp8a.1, nos1, vdac2,
sdc2, rab6a, aldh1l1, uqcrb, dlst, ppp2r3a, draxina, irf3, pitpnaa, nkx2-5
